AMP kinase activity
Drosophila melanogaster, Gene Ontology annotations

Catalysis of the reaction: ATP + AMP = 2 ADP.

Identifier: GO:0004017
Synonyms: adenylate kinase activity
Parent terms: is a nucleoside monophosphate kinase activity
Aspect: molecular function
Evidence codes: IBA biological aspect of ancestor; IDA direct assay; IEA electronic annotation; IMP mutant phenotype; ISS sequence or structural similarity

Genes annotated directly (6):
- Ak1 (Adenylate kinase 1): enables, IDA PMID:19416704; IEA; ISS; IBA
- Ak2 (Adenylate kinase 2): enables, IDA PMID:19416704; IMP PMID:19416704; IEA; IBA
- Ak3 (Adenylate kinase 3): enables, IDA PMID:19416704; IEA; IBA
- Ak6 (Adenylate kinase 6): enables, IDA PMID:18294127; IEA; IBA
- CG15543 (uncharacterized protein): enables, ISS; IBA
- Cmpk (Cytidine/uridine monophosphate kinase 1): enables, IDA PMID:14592433; IEA
